Gene list: cep164
Species: Homo sapiens
Database: Harmonizome dataset GeneRIF Biological Term Annotations
Description: centrosomal protein 164kDa. This gene encodes a centrosomal protein involved in microtubule organization, DNA damage response, and chromosome segregation. The encoded protein is required for assembly of primary cilia and localizes to mature centrioles. Defects in this gene are a cause of nephronophthisis-related ciliopathies. Two transcript variants encoding different isoforms have been found for this gene. [provided by RefSeq, Dec 2012] (NCBI Entrez Gene Database, 22897)
Set type: biological term
Association: gene-biological term associations from literature-supported statements describing functions of genes
Measurement: association by literature curation

Genes (13):
- RAD23B (RAD23 nucleotide excision repair protein B)
- CCND2 (cyclin D2)
- HSPA5 (heat shock protein family A (Hsp70) member 5)
- INPP5E (inositol polyphosphate-5-phosphatase E)
- TTBK2 (tau tubulin kinase 2)
- XPA (XPA, DNA damage recognition and repair factor)
- ALDH2 (aldehyde dehydrogenase 2 family member)
- PDE6D (phosphodiesterase 6D)
- MRE11 (MRE11 double strand break repair nuclease)
- CEP164 (centrosomal protein 164)
- ARL13B (ARF like GTPase 13B)
- ZNF423 (zinc finger protein 423)
- MDM2 (MDM2 proto-oncogene)
